Organism: Homo sapiens
Source: miEAA, miRBase Seed family mature

microRNAs (1):
- hsa-miR-6774-3p

microRNA set: CGUGUCC
